# Mmp9

Organism: Rattus norvegicus
Source: miEAA, miRTarBase mature

microRNAs (5):
- rno-miR-125a-5p
- rno-miR-132-3p
- rno-miR-290
- rno-miR-338-3p
- rno-miR-664-3p
